ion channel activity
Homo sapiens, Harmonizome dataset GO Molecular Function Annotations 2015

Catalysis of facilitated diffusion of an ion (by an energy-independent process) by passage through a transmembrane aqueous pore or channel without evidence for a carrier-mediated mechanism. (Gene Ontology, GO_0005216)

Link: http://amigo.geneontology.org/amigo/term/GO:0005216
Set type: molecular function

Genes (385):
ABCC9, ANO1, ANO10, ANO2, ANO3, ANO4, ANO5, ANO6, ANO7, ANO8, ANO9, ANXA6, AOC1, AOC3, APOL1, AQP1, AQP6, ASIC1, ASIC2, ASIC3, ASIC4, ASIC5, BEST1, BEST2, BEST3,
BEST4, BSND, CACFD1, CACNA1A, CACNA1B, CACNA1C, CACNA1D, CACNA1E, CACNA1F, CACNA1G, CACNA1H, CACNA1I, CACNA1S, CACNA2D1, CACNA2D2, CACNA2D3, CACNA2D4, CACNB1, CACNB2, CACNB3, CACNB4, CACNG1, CACNG2, CACNG3, CACNG4,
CACNG5, CACNG6, CACNG7, CACNG8, CALHM1, CALHM2, CALHM3, CALHM4, CALHM5, CALHM6, CATSPER1, CATSPER2, CATSPER3, CATSPER4, CCT8L2, CFTR, CHRFAM7A, CHRNA1, CHRNA10, CHRNA2, CHRNA3, CHRNA4, CHRNA5, CHRNA6, CHRNA9,
CHRNB1, CHRNB2, CHRNB3, CHRNB4, CHRND, CHRNE, CHRNG, CLCA1, CLCA2, CLCA4, CLCC1, CLCN1, CLCN2, CLCN3, CLCN4, CLCN5, CLCN6, CLCN7, CLCNKA, CLCNKB, CLIC1, CLIC2, CLIC3, CLIC4, CLIC5,
CLIC6, CNGA1, CNGA2, CNGA3, CNGA4, CNGB1, CNGB3, CUL5, CYBB, DENND5A, DENND5B, FKBP1B, FXYD1, FXYD2, FXYD3, FXYD4, FXYD5, FXYD7, GABRA1, GABRA2, GABRA3, GABRA4, GABRA5, GABRA6, GABRB1,
GABRB2, GABRB3, GABRD, GABRE, GABRG1, GABRG2, GABRG3, GABRP, GABRQ, GABRR1, GABRR2, GABRR3, GAR1, GAS6, GJC1, GJD3, GLRA1, GLRA2, GLRA3, GLRA4, GLRB, GPM6A, GRIA1, GRIA2, GRIA3,
GRIA4, GRID1, GRID2, GRIK1, GRIK2, GRIK3, GRIK4, GRIK5, GRIN1, GRIN2A, GRIN2B, GRIN2C, GRIN2D, GRIN3A, GRIN3B, GRM7, HCN1, HCN2, HCN3, HCN4, HPN, HTR3A, HTR3B, HTR3C, HTR3D,
HTR3E, HVCN1, IL1RAPL1, ITGAV, ITPR1, ITPR2, ITPR3, JPH2, JPH3, KCNA1, KCNA10, KCNA2, KCNA3, KCNA4, KCNA5, KCNA6, KCNA7, KCNAB1, KCNAB2, KCNAB3, KCNB1, KCNB2, KCNC1, KCNC2, KCNC3,
KCNC4, KCND1, KCND2, KCND3, KCNE1, KCNE2, KCNE3, KCNE4, KCNE5, KCNF1, KCNG1, KCNG2, KCNG3, KCNG4, KCNH1, KCNH2, KCNH3, KCNH4, KCNH5, KCNH6, KCNH7, KCNH8, KCNIP1, KCNIP2, KCNIP3,
KCNIP4, KCNJ1, KCNJ10, KCNJ11, KCNJ12, KCNJ13, KCNJ14, KCNJ15, KCNJ16, KCNJ2, KCNJ3, KCNJ4, KCNJ5, KCNJ6, KCNJ8, KCNJ9, KCNK1, KCNK10, KCNK12, KCNK13, KCNK15, KCNK16, KCNK17, KCNK18, KCNK2,
KCNK3, KCNK4, KCNK5, KCNK6, KCNK7, KCNK9, KCNMA1, KCNMB1, KCNMB2, KCNMB3, KCNMB4, KCNN1, KCNN2, KCNN3, KCNN4, KCNQ1, KCNQ2, KCNQ3, KCNQ4, KCNQ5, KCNS1, KCNS2, KCNS3, KCNT1, KCNT2,
KCNU1, KCNV1, KCNV2, LOXHD1, LRRC8A, MCOLN1, MCU, MCUB, MS4A12, MTMR6, NALCN, NCS1, NMUR2, NOX1, NOX5, OPRM1, ORAI1, P2RX1, P2RX2, P2RX3, P2RX4, P2RX5, P2RX6, P2RX7, PANX1,
PDE2A, PIEZO1, PIEZO2, PKD1, PKD1L1, PKD1L3, PKD2, PKD2L1, PKD2L2, PKDREJ, PSEN1, PTK2B, RASA3, REST, RYR1, RYR2, RYR3, SCN10A, SCN11A, SCN1A, SCN1B, SCN2A, SCN2B, SCN3A, SCN3B,
SCN4A, SCN4B, SCN5A, SCN7A, SCN8A, SCN9A, SCNN1A, SCNN1B, SCNN1D, SCNN1G, SHROOM2, SLC17A3, SLC1A4, SLC24A2, SLC26A6, SLC26A7, SLC26A8, SLC26A9, SLC4A11, STIM2, TMC1, TMC2, TMEM266, TMEM37, TMEM38A,
TMEM38B, TMEM63C, TPCN1, TPCN2, TPTE, TPTE2, TRPA1, TRPC1, TRPC3, TRPC4, TRPC5, TRPC6, TRPC7, TRPM1, TRPM2, TRPM3, TRPM4, TRPM5, TRPM6, TRPM7, TRPM8, TRPV1, TRPV2, TRPV3, TRPV4,
TRPV5, TRPV6, TTYH1, TTYH2, TTYH3, VDAC1, VDAC2, VDAC3, ZACN, ZP3
